Gene list: PMC3404840 F1
Species: Homo sapiens
Database: Enrichr library PFOCR Pathways 2023
Study: PMC3404840
Set type: genes read from a pathway figure of a published paper
Resource: https://pfocr.wikipathways.org/

Genes (9):
CCR5, CD4, CXCR4, DAXX, FADD, FAS, TRADD, TRAF1, TRAF2
